Organism: Homo sapiens
Source: Harmonizome dataset GO Cellular Component Annotations 2015
Set type: cellular component

Genes (10):
AMFR, ATG3, DERL1, ELOC, NEURL2, OS9, RBX1, SVIP, USP33, VCP

Gene list: cytoplasmic ubiquitin ligase complex
A ubiquitin ligase complex found in the cytoplasm. (Gene Ontology, GO_0000153)
Link: http://amigo.geneontology.org/amigo/term/GO:0000153
